regulation of meiotic nuclear division
Arabidopsis thaliana, Gene Ontology annotations

Any process that modulates the frequency, rate or extent of meiotic nuclear division, the process in which the nucleus of a diploid cell divides twice forming four haploid cells, one or more of which usually function as gametes.

Identifier: GO:0040020
Parent terms: is a regulation of cell cycle process; is a regulation of meiotic cell cycle; is a regulation of nuclear division
Regulates: regulates meiotic nuclear division
Child terms with annotated genes: negative regulation of meiotic nuclear division (6); positive regulation of meiotic nuclear division (5)
Aspect: biological process
Evidence codes: IBA biological aspect of ancestor; IMP mutant phenotype

Genes annotated directly (4):
- UVI4 (uv-b-insensitive 4): involved in, IBA
- CDC2 (cell division control 2): acts upstream of or within, IMP PMID:17369369
- UVI4-LIKE (UV-B-insensitive 4-like protein): acts upstream of or within, IMP PMID:19513101 | involved in, IBA
- SOG1 (NAC (No Apical Meristem) domain transcriptional regulator superfamily protein): acts upstream of or within, IMP PMID:12750343

Further genes annotated to more specific terms (11):
- AT1G12790 (DNA ligase-like protein)
- MSH2 (MUTS homolog 2)
- ML4 (MEI2-like 4)
- ML3 (miscRNA)
- ML5 (MEI2-like protein 5)
- ASY1 (DNA-binding HORMA family protein)
- ML2 (MEI2-like 2)
- AT4G24710 (pachytene checkpoint-like protein)
- FANCM (DEAD/DEAH box RNA helicase family protein)
- AT1G04650 (holliday junction resolvase)
- AT3G27120 (P-loop containing nucleoside triphosphate hydrolases superfamily protein)
